Transcription factor: ZNF100 (zinc finger protein 100)
Species: Homo sapiens
Database: ChEA3 tissue library, prostate
Content: genes co-expressed with the factor in samples of this tissue

Co-expressed genes (300):
ZNF43, ZNF675, ZNF254, ZNF714, ZNF85, ZNF829, ZNF93, ZNF268, ZNF570, ZNF708, SCAF11, ZNF253, ZNF681, ZNF568, ZNF566, ZNF678, ZNF726, MTPAP, ZNF573, RO60, ZNF430, ZNF273, ZNF850, ZFP30, PUS7L,
ZNF320, ZNF141, ZNF567, ZNF480, ZNF431, ZNF492, TMEM192, ZNF107, PDE12, LYRM7, ZFP82, ZNF124, SCAI, ZNF542P, ZNF148, RPP14, ZNF527, EFCAB11, GPALPP1, KRABD5, ETFBKMT, ZNF721, THUMPD1, ZNF766, ANGEL2,
ZNF426, ZNF674, DLEU1, ALG10B, ZNF736, ZNF844, PCBD2, SGK3, CCDC186, RPGRIP1L, ABHD18, MINDY2, ZNF738, ZNF382, HYCC2, ZBTB37, CFAP92, SFXN2, ZNF667, ZNF33B, ZNF347, GPATCH2, ZNF724, ACBD7, ZNF506,
THAP5, ATAD5, ZNF260, ZNF529, GTPBP10, USP37, N4BP2, ZNF595, HACE1, ZNF66, ZNF791, GSTCD, ZNF429, CYP4V2, PGBD4, ZNF788P, PHF3, ZNF493, ODR4, SENP6, BCLAF1, EIF4E, ZNF37A, ZNF546, AFG2A,
ZNF682, ZNF557, TOR1AIP2, ACTR3C, ICE2, DNAL1, ZNF507, FAM227A, ZDHHC15, MMS22L, MRPL42, MCPH1, ATAD2B, ZFP14, ZNF551, ZNF665, PDP2, SENP7, HAUS3, TYW5, ZKSCAN3, XRN1, ERCC4, ZGRF1, TEX9,
THAP6, ZBTB8A, MTO1, SLC60A2, ZNF470, RSRC1, UEVLD, KRR1, ZNF195, EXOSC6, USP15, ZNF644, ZNF121, CTD-2245F17.3, PGGT1B, ZNF793, MAPKAPK5, ARHGAP28, CCDC144CP, KANSL1L, POU2F1, PUS10, GABPB1, RC3H1, ARID4B,
AKAP9, CRLF3, STX17, CNTLN, TET2, ZNF891, ZNF880, TRPM7, XRCC2, SAG, ZFYVE16, TBC1D32, CEP83, ZNF283, SLC16A10, ZNF583, ZNF826P, PTGR2, MDM2, USF3, ZNF556, ZNF737, LIN52, ZNF799, ZNF713,
ZNF519, EEA1, RP11-255H23.2, PHIP, HERC2P5, APPL1, ZNF716, ZNF91, ARID2, ATG10, ZNF525, XPNPEP3, KRIT1, CYP20A1, ZNF396, PCDHA10, FBXO22, ZNF234, ZNF789, MOBP, ZNF780B, TRIM72, MPV17L, DPH6, ZNF44,
MAN1A2, C17orf75, C8orf34, POLK, SCLT1, ESCO1, RAD51D, METTL2B, BLOC1S6, TMEM116, SLX4IP, SFT2D2, LRRC57, ZNF280D, METTL8, CPEB3, ZNF451, ZNF780A, CTD-2026D20.3, GABPB2, NFX1, ZNF544, ANKS4B, HOOK1, MMAA,
KIR3DX1, MIPOL1, UBN2, SPRYD4, TRMT9B, ZDHHC17, HERC2P8, ZNF200, ZNF611, TCF23, ZNF284, OR7D2, PLEKHA5, GPR155, MGAT4C, NIBAN3, RSBN1L, UTP14C, SPATA17, TCEANC, IYD, ZDHHC21, ZNF549, USP6NL, KPNA5,
HYKK, METTL15, BRWD1, DNAJB14, NSUN3, MCF2L2, KIF6, CEP97, ZNF548, AVL9, DCAF16, CMC2, ACSBG1, ZNG1A, NDUFS1, LCLAT1, ZNF70, ZNF562, ZNF101, NEK5, CCDC91, FRK, RBM41, ABRAXAS1, IKZF3,
SCO1, SETDB2, SLC16A7, CYB5R5, RAB21, ZNF207, GPR137C, NDUFAF5, RP11-313J2.1, NKAP, ATP6V0A2, LRTOMT, IBA57, RPS6KA5, ZC3H6, ZNF169, CACNA1A, C2orf81, ANKRD36BP2, TMEM161B, RIF1, RP11-455G16.1, RRP8, ZSCAN5A, GPR82
